Organism: Pseudomonas aeruginosa PAO1
Source: Gene Ontology annotations
Aspect: biological process
Evidence codes: IEA electronic annotation

Genes annotated directly: involved in, IEA (16):
- PA1436 (resistance-nodulation-cell division (RND) efflux transporter)
- PA4821 (transporter)
- mexF (resistance-nodulation-cell division (RND) multidrug efflux transporter MexF)
- PA2526 (resistance-nodulation-cell division (RND) efflux transporter)
- PA4375 (multidrug efflux protein)
- mexD (resistance-nodulation-cell division (RND) multidrug efflux transporter MexD)
- mexB (multidrug resistance protein MexB)
- mexI (resistance-nodulation-cell division (RND) efflux transporter)
- PA3676 (resistance-nodulation-cell division (RND) efflux transporter)
- PA1361 (multidrug resistance protein PmpM)
- PA5294 (multidrug efflux protein NorA)
- PA3522 (resistance-nodulation-cell division (RND) efflux transporter)
- czcA (resistance-nodulation-cell division (RND) divalent metal cation efflux transporter CzcA)
- PA0158 (resistance-nodulation-cell division (RND) efflux transporter)
- PA2018 (multidrug efflux protein)
- PA2527 (resistance-nodulation-cell division (RND) efflux transporter)

Further genes annotated to more specific terms (17):
alg44, mexA, mexC, mexE, PA0786, PA1540, PA1541, PA1882, PA2019, PA3265, PA3523, PA3573, PA4136, PA4990, PA5159, PA5160, pvdR

GO term: xenobiotic transport
The directed movement of a xenobiotic into, out of or within a cell, or between cells, by means of some agent such as a transporter or pore. A xenobiotic is a compound foreign to the organism exposed to it. It may be synthesized by another organism (like ampicilin) or it can be a synthetic chemical.
Identifier: GO:0042908
Parent terms: is a transport
Child terms with annotated genes: xenobiotic export from cell (12); xenobiotic detoxification by transmembrane export across the cell outer membrane (6)
